Organism: Homo sapiens
Source: Harmonizome dataset CTD Gene-Chemical Interactions
Set type: chemical
Association: gene-chemical associations by manual literature curation
Measurement: association by literature curation

Genes (7):
BGLAP, TNFRSF11B, IL6, TNFSF11, IL1B, TNF, CSF2

Gene list: Polyethylene
A polymer composed of ethane units. (Chemical Entities of Biological Interest Ontology, CHEBI_53227)
Link: http://ctdbase.org/detail.go?type=chem&acc=D020959
